Organism: Homo sapiens
Source: Enrichr library Virus-Host PPI P-HIPSTer 2020
Set type: human proteins that interact, or are predicted to interact, with a virus or viral protein
Resource: http://phipster.org/

Genes (39):
APP, ARRB2, B2M, BAG3, CDK2, CSNK2A1, DYNLL1, EGFR, ELAVL1, EZR, FN1, GRB2, HSPA5, MSN, NDUFA9, NPM1, PFAS, PKM, RAD23B, SFN, SQSTM1, SRC, STAT1, STAT3, SUMO1,
SUMO2, TAP2, TARS1, TRIM28, UBC, UBD, VCAM1, VCP, YWHAB, YWHAE, YWHAG, YWHAH, YWHAQ, YWHAZ

Set: Cyclovirus PK5034 replication-association protein (gene: rep)
